microRNA set: Phactr2
Species: Mus musculus
Database: miEAA, miRTarBase mature

microRNAs (14):
mmu-miR-181a-5p, mmu-miR-1894-5p, mmu-miR-329-3p, mmu-miR-343, mmu-miR-362-3p, mmu-miR-377-3p, mmu-miR-466f-3p, mmu-miR-466i-3p, mmu-miR-466m-3p, mmu-miR-466o-3p, mmu-miR-5099, mmu-miR-760-5p, mmu-miR-883a-3p, mmu-miR-883b-3p
